Disease: primary ciliary dyskinesia 3
Species: Homo sapiens
Database: GenCC gene-disease validity submissions
Identifier: MONDO:0012085

Genes (1):
- DNAH5 (dynein axonemal heavy chain 5): definitive (autosomal recessive, ClinGen) PMID:11788826 PMID:11912187; strong (autosomal recessive, Labcorp Genetics (formerly Invitae)) PMID:11788826 PMID:16627867; strong (autosomal recessive, G2P) PMID:11788826 PMID:12775878; strong (autosomal recessive, PanelApp Australia) PMID:16627867; 1 more
